# L-arginine transmembrane transporter activity

Organism: Candida parapsilosis CDC317
Source: Gene Ontology annotations
Aspect: molecular function
Evidence codes: IEA electronic annotation

Enables the transfer of L-arginine from one side of a membrane to the other.

Genes annotated directly (2):
- AVT4 (Avt4p): enables, IEA
- CPAR2_808640 (uncharacterized protein): enables, IEA

Identifier: GO:0061459
Synonyms: arginine transmembrane transporter activity; L-arginine transporter activity
Parent terms: is a basic amino acid transmembrane transporter activity; is a L-amino acid transmembrane transporter activity
